Organism: Homo sapiens
Source: Enrichr library lncHUB lncRNA Co-Expression
Set type: genes whose expression correlates most with the named gene across public RNA-seq samples
Resource: https://amp.pharm.mssm.edu/lnchub/

Genes (100):
- GSTK1 (glutathione S-transferase kappa 1)
- FKBP2 (FKBP prolyl isomerase 2)
- BLOC1S1 (biogenesis of lysosomal organelles complex 1 subunit 1)
- STOML1 (stomatin like 1)
- NDUFA1 (NADH:ubiquinone oxidoreductase subunit A1)
- SLC25A11 (solute carrier family 25 member 11)
- ABHD10 (abhydrolase domain containing 10, depalmitoylase)
- GATD3B
- DDO (D-aspartate oxidase)
- GATB (glutamyl-tRNA amidotransferase subunit B)
- MAP3K15 (mitogen-activated protein kinase kinase kinase 15)
- NDUFC1 (NADH:ubiquinone oxidoreductase subunit C1)
- IMMP2L (inner mitochondrial membrane peptidase subunit 2)
- FBXL9P (F-box and leucine rich repeat protein 9, pseudogene)
- NDUFA5 (NADH:ubiquinone oxidoreductase subunit A5)
- C7orf25 (chromosome 7 open reading frame 25)
- CLYBL (citramalyl-CoA lyase)
- HINT2 (histidine triad nucleotide binding protein 2)
- IFTAP (intraflagellar transport associated protein)
- ECI1 (enoyl-CoA delta isomerase 1)
- NDUFB2 (NADH:ubiquinone oxidoreductase subunit B2)
- UBXN6 (UBX domain protein 6)
- NQO2 (N-ribosyldihydronicotinamide:quinone dehydrogenase 2)
- LYPLAL1 (lysophospholipase like 1)
- MRPL40 (mitochondrial ribosomal protein L40)
- NDUFB8 (NADH:ubiquinone oxidoreductase subunit B8)
- TMEM208 (transmembrane protein 208)
- DHRS12 (dehydrogenase/reductase 12)
- SMIM2 (small integral membrane protein 2)
- GNPTG (N-acetylglucosamine-1-phosphate transferase subunit gamma)
- ISCU (iron-sulfur cluster assembly enzyme)
- HAGH (hydroxyacylglutathione hydrolase)
- CMC4 (C-X9-C motif containing 4)
- FHIT (fragile histidine triad diadenosine triphosphatase)
- C10orf143 (chromosome 10 open reading frame 143)
- SMIM30 (small integral membrane protein 30)
- TRAPPC2L (trafficking protein particle complex subunit 2L)
- ACOT13 (acyl-CoA thioesterase 13)
- CYREN (cell cycle regulator of NHEJ)
- GLYAT (glycine-N-acyltransferase)
- SIRT4 (sirtuin 4)
- WASHC3 (WASH complex subunit 3)
- LRMDA (leucine rich melanocyte differentiation associated)
- MRPL34 (mitochondrial ribosomal protein L34)
- RSPH14 (radial spoke head 14 homolog)
- LYRM9 (LYR motif containing 9)
- FAHD1 (FAH domain containing oxaloacetate decarboxylase 1)
- GPX4 (glutathione peroxidase 4)
- MOCS2 (molybdenum cofactor synthesis 2)
- MTFR1L (mitochondrial fission regulator 1 like)
- SURF1 (SURF1 cytochrome c oxidase assembly factor)
- SAT2 (spermidine/spermine N1-acetyltransferase family member 2)
- HMGCL (3-hydroxy-3-methylglutaryl-CoA lyase)
- TSPAN33 (tetraspanin 33)
- HIBADH (3-hydroxyisobutyrate dehydrogenase)
- NDUFA2 (NADH:ubiquinone oxidoreductase subunit A2)
- MICOS13 (mitochondrial contact site and cristae organizing system subunit 13)
- CLCN5 (Cl-/H+ antiporter 5)
- PRADC1 (protease associated domain containing 1)
- TEX264 (testis expressed 264, ER-phagy receptor)
- RARRES2 (retinoic acid receptor responder 2)
- NDUFA8 (NADH:ubiquinone oxidoreductase subunit A8)
- CISD1 (CDGSH iron sulfur domain 1)
- SPATA24 (spermatogenesis associated 24)
- HCFC1R1 (host cell factor C1 regulator 1)
- NDUFAF1 (NADH:ubiquinone oxidoreductase complex assembly factor 1)
- FMO4 (flavin containing dimethylaniline monoxygenase 4)
- NUDT6 (nudix hydrolase 6)
- COQ9 (coenzyme Q9)
- ZNHIT1 (zinc finger HIT-type containing 1)
- NUDT7 (nudix hydrolase 7)
- CYB5D2 (cytochrome b5 domain containing 2)
- FAM227B (family with sequence similarity 227 member B)
- COX7C (cytochrome c oxidase subunit 7C)
- PRKN (parkin RBR E3 ubiquitin protein ligase)
- ENKD1 (enkurin domain containing 1)
- EIF4EBP3 (eukaryotic translation initiation factor 4E binding protein 3)
- IFT43 (intraflagellar transport 43)
- MED11 (mediator complex subunit 11)
- ATP5PD (ATP synthase peripheral stalk subunit d)
- HOGA1 (4-hydroxy-2-oxoglutarate aldolase 1)
- RBKS (ribokinase)
- ORAI3 (ORAI calcium release-activated calcium modulator 3)
- CRYZ (crystallin zeta)
- TMEM120A (transmembrane protein 120A)
- KATNAL2 (katanin catalytic subunit A1 like 2)
- STX8 (syntaxin 8)
- RNASEK (ribonuclease K)
- UROD (uroporphyrinogen decarboxylase)
- FMC1 (formation of mitochondrial complex V assembly factor 1)
- PEBP1 (phosphatidylethanolamine binding protein 1)
- AGBL3 (AGBL carboxypeptidase 3)
- DNAJC30 (DnaJ heat shock protein family (Hsp40) member C30)
- BDH2 (3-hydroxybutyrate dehydrogenase 2)
- ARL6IP4 (ARF like GTPase 6 interacting protein 4)
- MSRB2 (methionine sulfoxide reductase B2)
- RCC1L (RCC1 like)
- FIS1 (fission, mitochondrial 1)
- NDUFB1 (NADH:ubiquinone oxidoreductase subunit B1)
- AIFM1 (apoptosis inducing factor mitochondria associated 1)

Gene list: LINC02853
